Organism: Mus musculus
Source: DIANA-TarBase v9

Targets supported by HITS-CLIP (3):
- Il12rb2 (interleukin 12 receptor, beta 2)
- Mtrex (Mtr4 exosome RNA helicase)
- Phf12 (PHD finger protein 12)

microRNA: mmu-miR-92a-2-5p
